Organism: Mus musculus
Source: Gene Ontology annotations
Aspect: cellular component
Evidence codes: IBA biological aspect of ancestor; IEA electronic annotation; ISO sequence orthology; ISS sequence or structural similarity

Genes annotated directly (6):
- Snrpd3 (small nuclear ribonucleoprotein D3): part of, ISS; IEA; ISO
- Clns1a (chloride channel, nucleotide-sensitive, 1A): part of, IEA; ISS; IBA; ISO
- Snrpf (small nuclear ribonucleoprotein polypeptide F): part of, ISS; IBA; ISO
- Snrpe (small nuclear ribonucleoprotein E): part of, ISS; IBA; ISO
- Snrpd2 (small nuclear ribonucleoprotein D2): part of, ISS; IBA; IEA; ISO
- Snrpd1 (small nuclear ribonucleoprotein D1): part of, ISS; IBA; ISO

GO term: pICln-Sm protein complex
A protein complex that contains pICln (CLNS1A) and several Sm proteins, including SmD1, SmD2, SmE, SmF, and SmG.
Identifier: GO:0034715
Synonyms: 6S pICln complex
Parent terms: is a Sm-like protein family complex; part of cytoplasm
